OVISE OVARY
Homo sapiens, Enrichr library Cancer Cell Line Encyclopedia

Set type: genes highly expressed in a cancer cell line relative to other lines
Resource: https://portals.broadinstitute.org/ccle/home

Genes (168):
ANKRD33, MACROD2, TXNDC12, PTH1R, EID2, LOC100505650, MDM2, PP14571, KLK3, CNGB1, CPM, DNAJB13, RAB24, TSGA10, FOLR1, SPON1, LOC723809, CFAP43, GPR143, KCNG2, ABHD12B, CCDC198, DCAF12L1, LCN12, LY6S-AS1,
SCGB2A1, C2orf76, CACNG6, VTCN1, MORN3, ZNF471, GCNT3, CLDN16, NOS1, SCIN, NR5A2, ZDHHC7, PKNOX1, UNC5A, DKFZP434A062, KNDC1, ADCY5, TRHDE, KIAA0513, ACE2, PPP1R14A, AOC3, SLC16A5, LOC100507511, WNT7A,
SNX2, C19orf18, COX7A1, CNGA1, MOGAT1, KCNG3, FILIP1, SYT14, SLC6A13, TEX38, KCNJ16, PRODH, PAX8, CCDC93, EPS8L1, TM4SF18, CATSPERG, ACVR1B, LOC100652994, MMP7, SLC35F5, PORCN, CP, S100A1, DPPA2,
EMILIN3, CYP4A11, NME5, LOC100506013, LOC100506591, EDA, SLC34A2, NAPSA, LIX1, HOGA1, C2CD4A, CEACAM3, SLC12A3, DNAI4, NEURL1, COL25A1, LOC400655, P2RY6, CFAP221, LEFTY1, TMEM177, GPR15LG, LOC100506748, RBKS, GPR27,
CYS1, CAPN12, AIF1L, CFAP91, RXFP1, PTPN4, SLC25A30, LOC100507043, CIB4, LOC283392, TMEM185B, MFAP5, INSL3, CILP, MRPL33, KRT24, TSN, TMEM52B, ZBBX, SOX17, CFAP54, DDX18, ADAMTS9, LIPC, KLK8,
LOC100506498, PADI1, ARMC3, EPB41L5, NAALADL2, CFAP47, S100A7A, ZNF780A, BTC, GLOD5, APOM, KCNK3, DYNC2LI1, PAQR7, FGF18, FLG, SFTA2, ALDH1A2, CALB1, DSCAML1, PURG, INSIG2, SLC19A3, CLEC4E, RGL3,
EDAR, PREX2, PRDM6, PCSK5, CLDN10, UPK1B, CFAP96, C3orf36, SMOC2, ANK1, MADCAM1, KASH5, SLCO1A2, PTPRR, LOC100507218, CEACAM19, RSPH1, BCO1
